Organism: Homo sapiens
Source: Enrichr library Rummagene signatures
Set type: gene sets mined from supplementary tables of open-access papers
Resource: https://rummagene.com/

Labelled down (80):
A2M ACSL3 ACSS2 ALDOA ATG3 ATP1A1 ATP1A2 ATP1B1 ATP2B1 CA2 CAMK2B CANX CFL1 CLTC CLU CTNND1 CTSB CTSD CYFIP2 DPYSL2 DYNC1H1 ECI1 ENO1 EZR FASN
FGA GNB1 GPI HADHB HMGB1 HNRNPK HSD17B12 HSP90AA1 HSP90AA4P HSP90AB1 HSP90AB3P HSP90B1 HSP90B2P IQGAP2 MAPK1 ME2 MGST3 MSN NME1-NME2 NME2 NME2P1 OGDH PDIA3 PDIA4 PFN1
PFN2 PKM PNP PPIA PPP2R1A PPP3CA PRDX2 PYGB RAN RHOA RPL18A RPL3 RPL5 RPL6 RPS17 RPS27A RPS3A RPS4X SLC1A2 SLC1A3 SLC25A5 SLC4A4 SLC6A11 SORD SPTAN1
SRGAP2 STIP1 TUBA1B YWHAG YWHAQ

Set: PMC8519730-Table 5.XLSX-Down Pathway2Protein-Gene Name
Study: PMC8519730
